# Cancer Stem Cell Colorectum Human

Organism: Homo sapiens
Source: Enrichr library CellMarker 2024
Set type: marker genes of a cell type
Resource: http://bio-bigdata.hrbmu.edu.cn/CellMarker/

Genes (18):
CD44, OLFM4, MSI1, POU5F1, CEACAM6, TNFRSF4, NANOG, ITGA6, PROM1, DCLK1, ERBB3, CD58, BMI1, SOX2, LGR5, ITGB1, ALDH1A1, CD24
